PTGES2
Homo sapiens, Enrichr library BioPlex 2017

Set type: proteins that physically interact with the named protein or belong to its complex
Resource: http://bioplex.hms.harvard.edu/

Genes (11):
ABCF2, SHISA2, EID3, UQCRQ, TMEM267, FUZ, LRP1, RANBP6, ATP6V0D1, DLK1, SCGB2A2
